Organism: Homo sapiens
Source: Alliance of Genome Resources disease annotations
Evidence codes: IAGP association of genotype and phenotype

Associated genes (1):
- CLXN (calaxin): implicated, IAGP

Disease: primary ciliary dyskinesia 53
A primary ciliary dyskinesia characterized by randomization of the left-right body asymmetry and respiratory symptoms that has material basis in homozygous mutation in the CLXN gene on chromosome 8q11.
Identifier: DOID:0070766
Synonyms: CILD53
Parent terms: is a autosomal recessive disease; is a primary ciliary dyskinesia
